Organism: Homo sapiens
Source: Rat Genome Database disease ontology annotations
Evidence codes: IAGP association of genotype and phenotype

Genes annotated directly (1):
- FOCAD (focadhesin): IAGP from ClinVar; IAGP from OMIM; IAGP from ClinVar PMID:16199547; 4 more

Disease: Severe Congenital Liver Disease
An autosomal recessive disorder characterized by the onset of progressive hepatic dysfunction usually in the first years of life. Caused by homozygous or compound heterozygous mutation in the FOCAD gene on chromosome 9p21.
Identifier: DOID:9005712
Synonyms: FOCAD deficiency; FOCAD-RELATED CONDITION; SCOLIV
Parent terms: is a liver disease
